Increased CSF protein concentration
Homo sapiens, Human Phenotype Ontology gene annotations

Increased concentration of protein in the cerebrospinal fluid.

Identifier: HP:0002922
Synonyms: Cerebrospinal fluid protein increased; Cerebrospinal fluid with increased protein; Elevated cerebrospinal fluid protein; Elevated csf protein; Hyperproteinorrhachia; Increased CSF protein
Parent terms: is a Abnormal CSF protein concentration

Genes with this phenotype in their diseases (64):
- ABHD5 (abhydrolase domain containing 5, lysophosphatidic acid acyltransferase): Neutral lipid storage disease with ichthyosis (ORPHA:98907, frequent)
- ALDH4A1 (aldehyde dehydrogenase 4 family member A1): Hyperprolinemia type 2 (ORPHA:79101, frequent)
- ARHGAP19 (Rho GTPase activating protein 19): Charcot-Marie-Tooth disease type 2KK (OMIM:621466, 2/2)
- ARSA (arylsulfatase A): Metachromatic leukodystrophy, late infantile form (ORPHA:309256, frequent); Metachromatic leukodystrophy, adult form (ORPHA:309271, frequent); Metachromatic leukodystrophy, juvenile form (ORPHA:309263, frequent); 1 more
- ATP1A2 (ATPase Na+/K+ transporting subunit alpha 2): Familial or sporadic hemiplegic migraine (ORPHA:569, frequent)
- BCAT2 (branched chain amino acid transaminase 2): hypervalinemia and hyperleucine-isoleucinemia (OMIM:618850, 1/1)
- BTNL2 (butyrophilin like 2): Sarcoidosis (ORPHA:797, occasional)
- CACNA1A (calcium voltage-gated channel subunit alpha1 A): Familial or sporadic hemiplegic migraine (ORPHA:569, frequent)
- CD59 (CD59 molecule (CD59 blood group)): primary CD59 deficiency (OMIM:612300)
- DNM1L (dynamin 1L): encephalopathy, lethal, due to defective mitochondrial peroxisomal fission 1 (OMIM:614388, 1/3)
- EGR2 (early growth response 2): Charcot-Marie-Tooth disease type 3 (OMIM:145900)
- FTL (ferritin light chain): Neuroferritinopathy (ORPHA:157846, very rare)
- GALC (galactosylceramidase): Late-infantile/juvenile Krabbe disease (ORPHA:206443, very frequent); Adult Krabbe disease (ORPHA:206448, frequent); Infantile Krabbe disease (ORPHA:206436, very frequent); 1 more
- GBE1 (1,4-alpha-glucan branching enzyme 1): adult polyglucosan body disease (OMIM:263570, 2/7)
- GFAP (glial fibrillary acidic protein): Alexander disease (OMIM:203450)
- HLA-DQB1 (major histocompatibility complex, class II, DQ beta 1): inherited Creutzfeldt-Jakob disease (OMIM:123400, occasional)
- HLA-DRB1 (major histocompatibility complex, class II, DR beta 1): Sarcoidosis (ORPHA:797, occasional)
- LIG3 (DNA ligase 3): Mitochondrial neurogastrointestinal encephalomyopathy (ORPHA:298, frequent)
- LMNB1 (lamin B1): Adult-onset autosomal dominant leukodystrophy (ORPHA:99027, very rare)
- MICU1 (mitochondrial calcium uptake 1): proximal myopathy with extrapyramidal signs (OMIM:615673, 1/1)
- MPV17 (mitochondrial inner membrane protein MPV17): mitochondrial DNA depletion syndrome 6 (hepatocerebral type) (OMIM:256810, 1/1)
- MPZ (myelin protein zero): Charcot-Marie-Tooth disease type 3 (OMIM:145900); Charcot-Marie-Tooth disease type 1B (ORPHA:101082, frequent)
- MT-ATP8 (mitochondrially encoded ATP synthase 8): Kearns-Sayre syndrome (ORPHA:480, frequent)
- MT-CO1 (mitochondrially encoded cytochrome c oxidase I): MELAS (ORPHA:550, frequent)
- MT-CO2 (mitochondrially encoded cytochrome c oxidase II): MELAS (ORPHA:550, frequent)
- MT-CO3 (mitochondrially encoded cytochrome c oxidase III): MELAS (ORPHA:550, frequent)
- MT-ND1 (mitochondrially encoded NADH dehydrogenase 1): MELAS (ORPHA:550, frequent)
- MT-ND4 (mitochondrially encoded NADH dehydrogenase 4): MELAS (ORPHA:550, frequent)
- MT-ND5 (mitochondrially encoded NADH dehydrogenase 5): MELAS (ORPHA:550, frequent)
- MT-ND6 (mitochondrially encoded NADH dehydrogenase 6): MELAS (ORPHA:550, frequent)
- MT-TF (mitochondrially encoded tRNA phenylalanine): MELAS (ORPHA:550, frequent)
- MT-TH (mitochondrially encoded tRNA histidine): MELAS (ORPHA:550, frequent)
- MT-TL1 (mitochondrially encoded tRNA leucine 1 (UUA/G)): MELAS (ORPHA:550, frequent); Kearns-Sayre syndrome (ORPHA:480, frequent)
- MT-TQ (mitochondrially encoded tRNA glutamine): MELAS (ORPHA:550, frequent)
- MT-TS1 (mitochondrially encoded tRNA serine 1 (UCN)): MELAS (ORPHA:550, frequent)
- MT-TS2 (mitochondrially encoded tRNA serine 2 (AGU/C)): MELAS (ORPHA:550, frequent)
- MT-TW (mitochondrially encoded tRNA tryptophan): MELAS (ORPHA:550, frequent)
- NDUFS4 (NADH:ubiquinone oxidoreductase subunit S4): mitochondrial complex I deficiency, nuclear type 1 (OMIM:252010, 1/2)
- NOTCH2NLC (notch 2 N-terminal like C): oculopharyngodistal myopathy 3 (OMIM:619473, 5/5); neuronal intranuclear inclusion disease (OMIM:603472, 23/39)
- OCLN (occludin): pseudo-TORCH syndrome 1 (OMIM:251290, 4/5)
- PEX7 (peroxisomal biogenesis factor 7): adult Refsum disease (OMIM:266500)
- PHYH (phytanoyl-CoA 2-hydroxylase): adult Refsum disease (OMIM:266500)
- PMP22 (peripheral myelin protein 22): Charcot-Marie-Tooth disease type 3 (OMIM:145900)
- POLG (DNA polymerase gamma, catalytic subunit): progressive external ophthalmoplegia with mitochondrial DNA deletions, autosomal recessive 1 (OMIM:258450); mitochondrial DNA depletion syndrome 4a (OMIM:203700); Mitochondrial neurogastrointestinal encephalomyopathy (ORPHA:298, frequent)
- PRF1 (perforin 1): familial hemophagocytic lymphohistiocytosis 2 (OMIM:603553, 1/1)
- PRNP (prion protein (Kanno blood group)): Inherited Creutzfeldt-Jakob disease (ORPHA:282166, occasional); inherited Creutzfeldt-Jakob disease (OMIM:123400, occasional)
- PRRT2 (proline rich transmembrane protein 2): Familial or sporadic hemiplegic migraine (ORPHA:569, frequent)
- PRX (periaxin): Charcot-Marie-Tooth disease type 3 (OMIM:145900)
- PSAP (prosaposin): Metachromatic leukodystrophy, late infantile form (ORPHA:309256, frequent); metachromatic leukodystrophy due to saposin B deficiency (OMIM:249900, 1/1); Krabbe disease due to saposin A deficiency (OMIM:611722, 2/2); 3 more
- PSMB9 (proteasome 20S subunit beta 9): proteasome-associated autoinflammatory syndrome 6 (OMIM:620796, 2/2)
- RANBP2 (RAN binding protein 2): familial acute necrotizing encephalopathy (OMIM:608033); Familial acute necrotizing encephalopathy (ORPHA:88619, very frequent)
- RCC1 (regulator of chromosome condensation 1): infection-induced acute-onset axonal neuropathy (OMIM:621333, 6/13)
- RRM2B (ribonucleotide reductase regulatory TP53 inducible subunit M2B): Mitochondrial neurogastrointestinal encephalomyopathy (ORPHA:298, frequent); Kearns-Sayre syndrome (ORPHA:480, frequent)
- SCN1A (sodium voltage-gated channel alpha subunit 1): Familial or sporadic hemiplegic migraine (ORPHA:569, frequent)
- SLC12A6 (solute carrier family 12 member 6): agenesis of the corpus callosum with peripheral neuropathy (OMIM:218000, 1/1)
- SUMF1 (sulfatase modifying factor 1): mucosulfatidosis (OMIM:272200)
- TBK1 (TANK binding kinase 1): Herpes simplex virus encephalitis (ORPHA:1930, frequent)
- TICAM1 (TIR domain containing adaptor molecule 1): Herpes simplex virus encephalitis (ORPHA:1930, frequent)
- TLR3 (toll like receptor 3): Herpes simplex virus encephalitis (ORPHA:1930, frequent)
- TRAF3 (TNF receptor associated factor 3): Herpes simplex virus encephalitis (ORPHA:1930, frequent)
- TTR (transthyretin): amyloidosis, hereditary systemic 1 (OMIM:105210, 4/4)
- TXN2 (thioredoxin 2): Combined oxidative phosphorylation defect type 29 (ORPHA:478029, very frequent); combined oxidative phosphorylation deficiency 29 (OMIM:616811)
- TYMP (thymidine phosphorylase): Mitochondrial neurogastrointestinal encephalomyopathy (ORPHA:298, frequent)
- UNC93B1 (unc-93B1 regulator of TLR signaling): Herpes simplex virus encephalitis (ORPHA:1930, frequent)
